# MMXD complex

Organism: Mus musculus
Source: Gene Ontology annotations
Aspect: cellular component
Evidence codes: IBA biological aspect of ancestor; IEA electronic annotation; ISO sequence orthology; ISS sequence or structural similarity

A protein complex that contains the proteins MMS19, MIP18 and XPD, localizes to mitotic spindle during mitosis, and is required for proper chromosome segregation.

Genes annotated directly (1):
- Mms19 (MMS19 cytosolic iron-sulfur assembly component): part of, ISS; IBA; IEA; ISO

Genes annotated directly: part of, ISS; IEA; ISO (4):
Slc25a5 Ciao2b Ercc2 Ciao1

Identifier: GO:0071817
Synonyms: MMS19-MIP18-XPD complex
Parent terms: is a protein-containing complex; part of spindle
